# Hookworm Infections

Organism: Homo sapiens
Source: Enrichr library DisGeNET
Set type: genes associated with a disease
Resource: https://www.disgenet.org

Genes (9):
HSF1, PR@, HLA-DRB1, CHIT1, IL33, BACE1, TFF2, NR5A1, SH3KBP1
